Organism: Homo sapiens
Source: GTRD 20.06 (part 7 of 7)
Method: at least one ChIP-seq meta-cluster of the factor in the promoter, -1000 to +100 bp from the transcription start site

Bound genes, continued:
ZNF736, NFKB2, GSK3A, MTIF2, RPL3, GLYATL1-AS1, FAM131C, LOC124908064, AC005229.4, CCDC93, SEC61A1, ZNF584, ZFP30, SOX30, MAN2A1, CLBA1, DPP9, TMEM258, MRPS18C, SPIN2B, KDM1A, CCT6A, TXNL4A, SH3RF3, CCDC106,
CYP46A1, C17orf67, DOK3, ENSG00000230834, TYRO3, LOC124901582, IL10RA, ENSG00000248101, DTX2, ENSG00000264066, CDKN2C, ZNF335, C8orf33, FAM184B, ENSG00000253603, CARTPT, DR1, PPP1R3G, CHIC2, STAT1, AGMAT, RNA5SP155, TNRC6A, DEF8, SYF2,
PIN1-DT, COL4A2, SLCO3A1, PWWP2A, RUVBL1-AS1, URGCP, OCSTAMP, AL513320.1, CACNG7, PCSK6, SNORA52, PLCXD2, DNAH17, ENSG00000225513, GUK1, SLC35F3, ATG16L2, CFAP251, ZSWIM8, ZXDC, KLKP1, SLC35B2, SLC25A5-AS1, RPS15, LINC02014,
LOC105371062, ERI2, GATA3, TMEM163, SSNA1, VAPB, MCPH1, MTPN, EFL1, TAF5L, SETD9, TBC1D2B, MEX3C, MARCHF10-DT, RPL9, FKBP5, TEAD2, VDAC2, MIR4512, CDC45, RSRC2, TULP4, AC010198.1, NEFL, RASA1,
SPECC1, ANGPTL2, BSN, DKFZP434A062, ENSG00000264070, TMEM215, C1QL1, ENSG00000254314, PPT2-EGFL8, ATP5PF, CACNA1E, PFKP, ZFYVE21, ENSG00000175170, DYNLT5, MYOM3, KLF3, NCAPG2, TMEM50B, THTPA, DPY19L3, EEFSEC, MS4A13, ORAI3, KDM4B,
NDUFS1, PSMB2, HERPUD1, RNPC3-DT, UBAC2-AS1, H2AZ2, CYP2U1, PRKCQ-AS1, ENSG00000223782, PLD5, USP9X, SNORA57, CGRRF1, BOP1, HMGB2, CCDC25, AC007881.3, AC010335.1, FLT4, SNORD13, NFE2, PKD1L2, AC009118.2, ARHGEF40, PLOD3,
SLX9, DENND5A, SLC2A6, RIC8B, MYO1B, CDK17, SLC22A31, ABI3, ENSG00000171714, SSTR5, PRKAR1B-AS1, GLUD1P2, RNU4-2, NICOL1, COPE, SOX1-OT, TTC39C, LINC00964, ZSWIM1, YIPF7, MTMR1, KICS2, FAM8A1, POLR1C, CFAP298-TCP10L,
ENSG00000232912, NDUFB11, TPRG1L, CHD1L, IPO8, NDUFAF6, BCL11A, RNU6-993P, ZNF618, BRD10, ALKBH1, SPMIP5, CEP192, RPL32, SH2B3, MMP24, ENSG00000228782, ATP2B4, CELF2, NOL12, LINC01231, TMEM266, GINS1, TRABD2B, CFAP20DC,
PHRF1, CINP, AC020910.5, MACO1, AC131212.1, BMS1, ACTB, SLC6A3, PSMD5, ENSG00000219806, CLN6, AC104823.1, RCN1, LIN37, SSBP3P6, TRIM23, PMAIP1, PANK2, LOC107985579, VAMP2, LINC01018, ZNF511-PRAP1, PLEKHO2, PTGES3, SLC17A7,
AEBP1, ENSG00000266904, FER1L5, ZNF160, EMBP1, ENSG00000272853, MCPH1-DT, ANKRD39, OTUD6B, SCAT1, LIN54, ENSG00000246323, ISG20, LINC03100, ZNF285, AL136131.2, SLF1, DEFB124, LOC124901449, TBX10, L1CAM, CRADD, YRDC, ENSG00000259424, AC134349.1,
PRIMA1, ZHX3, ENSG00000233304, FAM167A, SYNGR4, HMGN4, AC107294.1, ENSG00000235159, GPR143, SNX25P1, TMEM217, METTL25, SEC14L4, CAB39, TXNDC15, PHKG2, MAPKAPK5-AS1, ENSG00000218586, CPXM1, LRP1, ENSG00000256943, PPP1R3C, ZCCHC13, AC019131.1, ENSG00000246627,
DLG4, CKMT2-AS1, ETFB, SPG21, CDC34, INSM1, FLVCR2, TMEM108, HAT1, NDC80, NUDT16, RNF145, TTC3, AMOTL1, CCDC91, C12orf43, PPP1R8, MIR6802, AEN, RNA5SP404, AL392046.1, SESTD1, CFAP97D2, CORO7, CCDC169,
ENSG00000259144, SFXN4, PIP5K1A, ATP5F1D, POLDIP2, DNPH1, RNU4-18P, LINC02897, CYB561A3, EIF3G, PSMG1, ETS1, FHL1P1, ENSG00000270299, METTL14-DT, RN7SL178P, TSSC4, KCNQ1OT1, GPER1, ARF5, ENSG00000279450, SPEN, VAT1, CHD6, AP004609.3,
NOTCH3, LINC01342, SNHG17, NOS3, ENSG00000231160, ADGRG6, SNORA24B, LINC01194, NMT2, AP3B1, KCNS3, TMBIM6, RASIP1, LAMP2, PRKAB2, AL161937.1, ZNF461, SPN, TLE4, LYNX1, MRPS2, MARCHF4, TMEM200B, E4F1, ENSG00000249116,
DNM1P47, DAP, CUL4B, GNB1L, ENSG00000274934, TMEM150A, MIR4726, ENSG00000267299, WRAP73, PDCD1, RNF167, ZNF559, PRRT1, PSORS1C1, AC104794.5, ZNF562, HBP1, GRM2, CIDEA, KLHL24, EFHB, RNF103-CHMP3, RPPH1, RRP36, ERLIN2,
AC022144.1, LRRC8B, LINC02391, APPL2, MIR7155, ATF3, ENSG00000235013, ENSG00000228393, TMEM74B, ENSG00000105694, PAN3, CDK5RAP2, MICOS10-DT, ENSG00000229365, CXCL8, CFAP95, AC011466.1, CSTF2, SCRT1, ERMP1, INHBE, DYRK3-AS1, MSI1, ENSG00000242814, YWHAB,
PSKH1, PRKCH, BPNT2, SAMM50, MC5R, SUMO2, ENSG00000259475, ERLEC1, ENSG00000220347, KATNA1, YTHDC2, POLR2J2, PRDM4, TP53BP2, DHX35, REPS2, JSRP1, TSPEAR-AS1, AC008608.2, MYORG, ZBTB44-DT, COQ6, AFF4-DT, ENSG00000264538, HMGB3P22,
BSN-DT, G3BP1, VSTM2B, GET1, LSP1P4, KYAT3, S1PR2, ENSG00000215158, TMEM87B, C11orf68, AC025766.1, HCN4, TRAPPC4, QTRT1, GEMIN7, EP400, KCNA7, KIAA0513, SMIM2-AS1, C3orf85, MIR4294, SAMD10, TIMM21, CKS2, AL662791.1,
IFNAR1, EMC8, SMG7, MLH3, LOC124902769, RHCE, NEPRO-AS1, ENSG00000276386, KCTD5, RANBP17, ENSG00000237057, ZFP1, AC140725.1, MGST2, GTF2H4, AC010976.1, SDHAF4, MCRIP1, GNAS, WBP1, ERICH6-AS1, PSMB4, TRMT10A, CARD8, NOP53-AS1,
AC022098.4, IL34, WDR45, TRIB1, FAM76B, SCRN2, MTCP1, RIMBP2, ENSG00000259132, HS3ST3A1, TGFBR3, ENSG00000273291, SDHAF3, ENSG00000242337, RAB5B, IGFL4, DDA1, AMACR, WIPF3, ENSG00000235108, NECAP1, ACTR6, PKN3, MBIP, AQP6,
ASCC1, LINC01993, H4C13, TBC1D9B, PYCR2, WASHC3, REPIN1, ENSG00000260281, SEPTIN7-DT, ZNF439, PPP4C, NEXN, ABCF2, FAM229B, COG4, DYRK1A, ENSG00000255517, MICA-AS1, PRDX4, SOX2-OT, TGFBI, SCAND1, ENSG00000274748, MIR129-2, TGFBRAP1,
PALLD, ALDH1A2, CA5BP1, PMVK, PANK4, RPP14, TCERG1, WRAP53, LOC375196, ZNF528-AS1, SRRM1, H4C4, MIR449C, MRC2, TMEM160, GSK3B, OS9, ENSG00000280331, TRHDE, GNAS-AS1, CRELD1, PTK2B, MIR584, ANKHD1-DT, NUB1,
TMEM132A, VPS26A, CXCR4, AC123595.1, LINC02125, ZNF799, UNG, EIF4A1, ZNF701, LINC02693, ENSG00000223725, GXYLT2, ENSG00000282199, MBD3, DCP1A, ZNF702P, TAF1A-AS1, ARHGAP32, PRR5-ARHGAP8, ZNRF3-AS1, ENSG00000244561, AC091045.1, PDE2A-AS1, LOC105370061, DLG2,
TTC33, SRGAP1, RFXANK, PFKFB3, TUBB4A, TXNDC9, BRD4, TECPR2, ATP6V0D1, DMAC2L, LINC02569, ARL4A, TNK2, CYBA, NELFB, IQCH-AS1, ENSG00000276141, DHRS4L2, SAMMSON, DMGDH, LINC02002, AC015574.1, SPX, NUCLEOLIN, TTC28,
AC022784.3, AL445490.1, PABPN1, WDR76, ENSG00000271616, SMYD3, EXOSC5, ENSG00000275468, BAZ2B-AS1, SAMD4B, POP4, ENSG00000172186, EML5, ZNF135, SCRT2, PEX12, DNM2, MIR4322, RAB14, KLK13, ENSG00000228265, FAM86FP, AC023830.3, MMP21, NR4A1,
TMEM183A, AC022509.4, AC011815.1, ENSG00000272172, GORASP1, LYPD1, LCA5L, BRAT1, CEP41, BTG1, ENSG00000225914, NDST3, ELOVL6, ELK1, ENSG00000139323, RWDD1, LINC00689, ENSG00000279605, ENSG00000226803, ENSG00000278962, RNU2-37P, RB1CC1, GDF9, DUSP4, RBIS,
ZBED6, NARF, ADCY4, CENPN, C8orf34, EPHA1, MIR132, FAM120B, PSMC4, SNORA3A, NTPCR, EOLA2, NFATC4, AC006449.6, SELENOM, THRAP3, ZNF606-AS1, SLC10A7, ENSG00000248949, ATF2, SHOC2, BRMS1, RPS11, SLC2A1-DT, LINC02068,
SNU13, RASSF3, SLC6A4, NBPF9, NRROS, ENSG00000225386, ENSG00000279925, RIMS1, RAD9A, MIR33A, AC139493.2, TRIM3, HABP4, RELT, IGSF8, UBA1, AL450313.1, ZDHHC4, GPR83, ENSG00000223509, KCNT2, RBM39, HPCAL4, CENPI, CNEP1R1,
C6orf47, LIPT2-AS1, BUD13, POR, ZNF214, SMC1A, USP54, CD2AP, RNGTT, SLC2A9, GCAWKR, PEX5, MARCHF3, GPX1, EVA1C, PKD2L2, DELE1, RAB27A, ANAPC1, ENSG00000278531, AC016526.4, LINC02912, CENPVL3, RN7SL688P, GTF3C1,
AKAP17A, DENND2D, ZNF10, HEXB, SNRNP35, FAM124B, NOC3L, VDAC1, THUMPD2, LOC107984948, SCNN1G, NSDHL, SEC24D, DEDD2, RBMXL1, ENTREP1, PRKAR1A, MSH5, USP21, C1orf56, PLAA, ZNF581, ZFYVE16, PDSS1, MRFAP1L2,
BSND, COMMD3-BMI1, VCPKMT, ZDHHC21, CHFR, REEP2, ENSG00000251604, HMGN1, STOML2, ENSG00000260669, RGP1, TSHR, AP000350.5, PAK1IP1, GNB4, ENSG00000237206, ARHGAP28, GOSR2, MOSMO, UBAP2, SNX11, ANPEP, ALOX15, LINC01366, ABHD2,
ZBTB5, GNPTG, NFYA, CD63, TWF2-DT, PNMA3, ZNF343, LRRC46, SMPD1, CUL1, PROS1, DYNC1H1, CCDC30, UFL1, POLE3, CNTN2, GTF2H2C, CGGBP1, ENSG00000273472, FAR1, ARHGEF2, RNF183, KCNV1, UHRF1, MAP3K2-DT,
ARMCX5-GPRASP2, TRCR1, ZBTB21, JDP2, AC010654.1, CPLX3, THYN1, DNAJA3, WWP2, ENSG00000256514, AC009126.1, ENSG00000238123, CTNNA1-AS1, RNPC3, HOXB6, SNHG21, ENSG00000281548, SRPX, ENSG00000237864, JAM3, ENSG00000252190, SP1, ERGIC2, CIAO3, ENSG00000277502,
ENSG00000227775, IRX1, CDIPT, CCDC32, ALG1L2, SNCG, PAXIP1, MRPL1, SKP2, TRIP10, CEROX1, MAP4K1, NNT, LONP2, LINGO1, LINC02609, ZNF12, PGRMC1, ZNF177, TMEM68, ENSG00000259863, FZD7, H2AC21, ENSG00000248161, P2RX1,
ZNRF3, SCUBE3, ACACA, FNDC1, PACS1, CCDC88C, CHIC1, SNORA71E, GPC6, AC004917.1, HYKK, ERBB3, PANX2, ENSG00000272410, TSLIG3C, ATP9B, ENSG00000271180, TMEM232, LINC02179, ENSG00000267340, JMJD4, LOC100421658, ZBTB41, AC016405.2, TLCD3A,
ZSCAN23, LARGE1, FBXO28, RBCK1, UNC5B, RNVU1-2A, SERF2, RASGEF1B, PARPBP, CSRP1-AS1, SOHLH1, UBE2E3, TMEM106C, SIRAL1, GPHRA, PERM1, LINC01925, CLASP1, KIFC1, FN1, TMCC1-DT, ZNF785, PIK3CB, METTL27, CCDC175,
OPHN1, ATP8A2, DTX3L, H4C12, MPIG6B, DNAJC11, SPINT1, CDCA8, GAS2L3, MRM3, MIRLET7IHG, PEF1, TRIM21, ATP1B3, PRR14L, FRG1FP, COX6B2, ATAD2, CENPP, RN7SL479P, C1GALT1, MIR5708, ZNF384, LOC101928450, PYCR1,
MIR4795, SLC30A4, ENSG00000259060, SNRPD2, GGPS1, ENSG00000247324, PSME1, MTHFS, S100A1, ENSG00000256028, AC087276.2, UBL7, ENSG00000258677, USB1, RECQL4, LSM11, ZNF385B, DLEU2, FBXO9, GGCT, KCNH3, PNMA1, YPEL4, STX1B, MYB,
ENSG00000278982, NXPE3, ARFGAP1, STX5-DT, KCNG3, AC005606.2, NEK11, GTSE1-DT, CTSC, PDCD4, LINC02282, VWA5A, DUSP12, HDGFL3, TSC22D4, VTRNA1-1, IRF2BP1, CHPF2, RPRML, BTN2A1, IL12B, PCAT7, LOC101927993, FOSB, TRPM4,
UFD1, ENSG00000275944, ENSG00000268804, BBS1, DSEL-AS1, PRRG2, ENSG00000245904, IRS1, SV2C, HTATIP2, TKFC, ACYP1, SUB1, ENSG00000250529, OCA2, TVP23A, RMND1, AC233280.1, ENSG00000260411, GALNT3, PJVK, USP18, AP4E1, ENSG00000280211, OLFM2,
ENSG00000255921, KXD1, CD99, ENSG00000224167, LOC105375303, SPECC1-DT, ESS2, AP002478.2, MCTS1, LITATS1, RASD2, CAMSAP2, CACHD1, RN7SL736P, MZT1, RASAL3, UGGT2, YKT6, AC004803.1, MRPS31P5, ARSA, CRKL, PLEKHA7, ADAMTS14, SHC4,
INTS4P1, SYNRG, ZDHHC23, PSMA5, THBS4-AS1, NAA16, PRR7, ACADVL, ENSG00000259215, CCDC181, AC007663.4, TDH, ZNF232, SLC10A4, CEP135, SLC19A2, MOGAT1, NQO2-AS1, OSR1, B4GALT5, AC034206.1, DCAF12L2, ENSG00000259685, CARD10, AL161756.1,
PRODH2, CHORDC1, FLYWCH1, GOLT1B, SLC16A6, SHISA7, EFCAB12, DUSP11, CDH22, SLC25A44, TM4SF19-AS1, ENSG00000229388, NUDT19P5, SEPTIN8, HEBP2, ERCC6, CENPC, ENSG00000271040, CCT7, UBTD2, SIMC1, RN7SKP4, FSTL4, AP001178.1, UBA52,
CPSF3, TRAM1L1, MGC12916, PLAG1, AC079305.3, AL022313.2, ADIPOR2, KPNA2, DPP8, RFX3, DENND3, ERCC2, ENSG00000255568, PPP2R1A, RAB11FIP4, GPATCH3, FAM111A-DT, TUBGCP3, SUV39H1, PFKM, ENTPD2, MACROD1, CYP2S1, TEN1-CDK3, ENSG00000259522,
SLC35A3, MXD3, CAPN2, NME7, ADIPOR1, SIN3A, COL7A1, ANO1, ENSG00000258082, LOC124902629, RN7SL672P, NCOA2, ADPRHL1, SLIRP, JPT2, MSL2, ZNF230, HORMAD2, MIR4757, AIF1L, MAGIX, AC022966.1, TMEM267, SNRPA, AL138900.2,
MIR3663, TM4SF19, DDAH2, P2RY2, MYL11, ENSG00000257800, CDK2, ENSG00000258376, FOXJ2, CTSF, CCDC6, RPGRIP1, ENSG00000269038, VPS13B-DT, SNX25, CIBAR1, NAALADL2, RGS9, PPP2R5C, SNORD25, ALDH16A1, AC010271.2, ABCA1, GAPVD1, SPRYD3,
ENSG00000258457, PYGM, PUM3, ENSG00000259467, AF111169.2, CENATAC, DCAF13, MIR4435-2HG, TNC, KSR2, ELMOD3, ENSG00000229068, ZBTB42, ENSG00000282975, ENSG00000228956, SNAI1, FBXO38, ENSG00000234142, GCH1, SLC25A22, LARP1, LOC124904544, AC087623.2, EARS2, MSLNL,
PITPNA, TESC, NPNT, RPS12P17, ENSG00000258529, ENSG00000279444, RPS7P3, APCDD1L, ADAM15, MAD2L1, SLC9A3-OT1, TK2, BET1, CCDC112, HACL2, ENSG00000250114, ENSG00000224465, STT3B, TNFRSF10D, GDF15, TGS1, C1orf21-DT, AC007993.2, HSF2, ENSG00000226465,
P3H3, NDUFC2, CCDC162P, CBFA2T2, GIPC1, ATP5IF1, POLR2H, JMJD8, FAM89A, VCX, SBNO1, CTR9, ARMC10, CLUHP3, CEP72, KCTD8, ENSG00000243766, TMF1, AC007563.2, HTD2, MRO, PRCC, ZNF354A, AC135782.2, LINC00304,
ZC3H12D, CIBAR1-DT, SUCLA2-AS1, F2RL3, FTCD, EID2B, EGLN3, ENSG00000226043, AC010487.3, USP47, NBEAL2, BDH1, MYH9-DT, LRRC3B, ENSG00000214347, MPV17L, SEMA4C, CRMP1, IL1B, PMS1, MIR130AHG, NCBP2AS2, RESF1, STAG3L4, DROSHA,
AL356414.1, ESPL1, KRTCAP2, RN7SL1, C8orf74, WNT3, TMEM107, MTARC1, ENSG00000231793, ENSG00000278586, ZNF471, AL356441.1, FP565171.1, IFT80, CSF2RB, PIP4K2B, SLCO4A1, SEPTIN7P13, SDCBP, SEC61A2, FAF2, METTL25B, POFUT1, AC022364.1, PKIB,
MHENCR, LRRC28, FITM2, OST4, GLS, RCL1, PGM1, SNORA73A, SCX, LINC02577, PSMA1, NOP16, NKILA, APBA1, PATZ1, FOXN3, EPCIP-AS1, SLC30A3, POU4F1, P2RX2, ENTPD7, SOCS7, RNF144A, TMEM219, LOC101929270,
ENSG00000227492, VPS25, LINC00881, HGS, LOC105369908, UCP1, CD200, FCAMR, MAPK8IP2, NUP62, TNFAIP2, AL355001.2, TSTD2, MNS1, OSER1, FXYD5, GTF2E1, STK4-DT, ORC3, SNHG10, BIN1, PPHLN1, PKP1, SCARNA2, NHSL1,
NSUN2, AC093620.1, NEURL1, LOC100533852, USP27X-DT, CFAP69, ERCC6L2, LINC01779, MAP1LC3A, LOC105369885, ZNF543, ENSG00000215464, ENSG00000237438, CDV3, TEX29, AC145285.6, TMEM191A, PDIA6, ZIC1, ENSG00000273674, MOS, WWC2-AS1, ENSG00000258728, KHDC4, LRRC9,
HES2, RSL24D1, CD82-AS1, CIAO2B, STAG1-DT, DNAJB6, HMGXB3, MIR148A, LOC101927687, MEA1, GPR180, MTPAP, ENTPD8, CD109, STAU1, PTGR3, FANCD2, ENSG00000206549, DRC8, ITPRID2, CABLES2, SLC9B2, EIF3H, AC011005.4, CACNA2D1,
DNAJC22, FGF12-AS2, SLC66A1LP, LOC392145, SNORA13, GPSM2, SYS1, ENSG00000239445, CCDC159, ACTR3, COMMD1, RDH13, POLR2F, NAB2, ARL13B, PLXNA3, VPS29, BDKRB2, PDHA1, EMID1, SUN2, BBOF1, AL513211.1, NACA, ENSG00000250222,
CRYBG3, ENSG00000279908, RRP1, PPT1, MRPS10, GPAT3, DMRTA1, ZBTB8B, DCTPP1, CASP6, SLC25A17, PYM1, LOC105369329, ENSG00000202360, S100PBP, MFSD12, CLIP4, CCNT2, SLC2A12, LENG8-AS1, POM121L12, AC084864.1, PSD2-AS1, SENP3, AC008808.1,
PCDH9, MARVELD3, YAP1-DT, SUGT1, RNU6-43P, LMTK1, KLHL42, ESRP2, AC018653.1, CPSF6, ARRDC1, FAIM, HCFC1R1, WDR33, RGS6, NUP210L, USHBP1, RNMT, ST3GAL3, PPATP1, RPL23AP77, FMR1NB, RN7SL2, LINC01162, CALHM6,
OXGR1, MSTO1, RORA, R3HDM2-DT, MAEA, ARG2, ENSG00000223653, HRAS, ENSG00000181135, LINC01116, RALGDS, RPL6, PIF1, ADAP2, MGST1, TOMM6, ZC3H7B, DEPDC1-AS1, SSR4, ENSG00000262660, TMEM192, SPTAN1, RCC1, PSTPIP2, AMZ2P1,
HSPA8, TMEM235, TMEM132B, CFAP96, PTPN4, TAB2, NR1H2, C8orf34-AS1, CFAP144, AC245140.2, MUCL3, ZMIZ1-AS1, ECE2, TSC1, MIR3681HG, AC008764.7, MLXIP, ENSG00000204709, ENSG00000269476, TSC22D3, FGGY, OSGEPL1-AS1, USP34-DT, DIABLO, TCP11,
LOC100652758, POLR2K, ENSG00000277324, TBC1D2, EWSR1, KAT5, LINC01988, GRK6, ALMS1, QKI, FBXO47, WT1-AS, CENPF, TMEM190, SNORD15A, SLC25A36, MTX3, ENSG00000270980, RBM12B, XKR9, ENSG00000274167, SPEG, OGFOD3, COL9A1, CDR2L,
ZNF326, MACROH2A1, NRBP2, ENSG00000273571, ANKRD28, AP001160.2, ENSG00000269749, DDX3X, MYO9B, SLC25A29, SDC4, ARMCX2, ENSG00000272269, PAIP2, GPR161, RPL10A, THBS1, N4BP3, TP53, ARPC1A, PIERCE1, LMAN2, CD44, OMA1, CORO7-PAM16,
CHMP2A, ENSG00000204685, DAW1, LDHB, JAKMIP1, SP2, MOCS2, IKBKB-DT, HOXA7, AC100801.1, ZNF681, UHMK1, PECAM1, EFHD1, CATSPERE, RASSF3-AS1, ZNF254, TOP1MT, ENSG00000231424, EFNB2, ZNF561, BCL9, RBM3, H2AC13, AC110285.4,
LYRM2, ENSG00000283515, WASHC4, ENSG00000226933, AC009163.7, TIMP2, LINC02550, AK4, PKIG, RNF14, POU2F2, TRIM25, BARD1, AL049874.3, ENSG00000239944, AXIN1, BRPF3, LINC02105, ENSG00000255432, DLG1, MSMP, TMEM38B, ENSG00000275666, ENSG00000234678, NR1D2,
CNKSR3, KREMEN1, INSM2, AUTS2, DTYMK, SHISA3, ENSG00000233058, AC090826.2, AL118522.1, HCG4P8, ZNF397, KIF5C, ADI1, AC004771.4, AC004233.2, SLC35E1, MIR4453HG, AANAT, AL133372.2, PKNOX2, ENSG00000206417, ACTL6A, TIMM44, CNIH3, UFSP1,
FBXO34, KMT2C, TAC1, NGLY1, ENSG00000228144, SNORD95, CEBPG, ACSS2, ENSG00000273998, POC1B-GALNT4, ENSG00000225205, SPC25, OSBP2, FBXO22, UFM1, ENSG00000267314, EXD3, LINC01872, BCKDHB, TYW3, ZDHHC9, PEX14, PI4KA, IQGAP1, PSMC1,
RASGRF2, DHCR7, H3C7, ENSG00000226747, SMAD3, MRRF, SMIM29-AS1, ADRA1D, SLC25A37, ADAM19, MIR548AW, ADAMTS3, MAPK1, APP-DT, RAD51B, ZNF629, ZNF664, PPP6R1, ATXN2L, ZMAT3, NDRG3, MINK1, LOC124904522, MTMR7, JKAMP,
GMNC, LCOR, SERP1, ENSG00000230658, PCID2, PAK1, MIR378H, EEF1AKMT1, ENSG00000237753, AC091564.5, CREBZF, AC005828.4, BLTP3B-DT, FAM120C, ZC3HAV1, LAMTOR5-AS1, SLC43A1, FBXO7, ZNF282, DANCR, GNA11, ATRNL1, HEATR1, KPNA5, H4C7,
GSTCD, GSDME, AC010907.1, TMEM59, AC012615.1, RARS1, FGF18, PGGHG, ENSG00000268133, FBXL14, DRC4, ZC3H18, ANP32A, RAB8B, IFTAP, ZNF445, TCTN3, RTF2, ILKAP, SIRT2, ZBTB34, LBX2-AS1, PITPNM2, ZNF45, UPF3A,
PSENEN, ENSG00000260932, KCNH1, AURKAIP1, LRP4, ZC3HC1, PRPS1, MAPK6, ABCC8, RNF216, SP5, ENSG00000197943, STYX, ENSG00000268849, CHPF, CCNQ, Z94721.1, PMS2P3, ALDH6A1, MARCHF8, NOMO2, PGAP1, GCNA, NREP, ENSG00000216378,
ZNF850-DT, SFSWAP, SLC6A6, ENSG00000267322, ZNF30, LARGE2, ENSG00000259577, BNIP1, ARMC3, PLAAT3, UBE2J1, MT2A, AC090164.2, MTCO2P32, TOMM34, TRMT10B, ZMYND11, C7orf25, CPSF7, FGD6, ZNF658, MIR4281, ZNF599, TIMM22, RHPN2,
ENSG00000144785, SUPT5H, ZSCAN2, GRK3, ATP6V1F, PGP, BCAP29, ELOA, NOB1, IL18BP, MRPS14, ANKRD34A, ENSG00000224616, ENSG00000277971, ENSG00000281808, WDR47, C1QTNF2, CTBP1, EIF2B4, ENDOV, TMEM25, MRPL48, KCNIP1, TAF1D, GABRD,
ENSG00000268957, SFRP1, TPD52L3, RNU6-881P, HDAC4-AS1, ZNF621, DOCK3, AC112219.2, PLPP3, AC244453.2, LINC01332, PTPRB, CTSA, VEZF1, TMEM14B-DT, RBMX, ARHGAP31-AS1, RPS20P33, C1orf54, AC108134.2, RPS19P1, AGBL4, CC2D1B, STAG2, ABL2,
HNRNPL, GPRC5D-AS1, IFNAR2, ENSG00000264187, AC136475.7, SCMH1, BLMH, STK10, TOP2A, ENSG00000233547, CAMK1D, QRFP, FAM157A, CBLL1, ARRDC3, ENSG00000176222, ANKRD34B, ACTR5, RAD17, AL023806.1, STARD5, WFDC21P, ANO8, TDG, ZNF25,
HTR3A, RN7SL693P, SPTSSA, LMNB1, MTX1, AP001432.1, KDM8, ENSG00000227722, ALG1L10P, ATP6V1G1, ENSG00000278822, ENSG00000204060, CBLC, HEATR4, AIFM1, RNA5SP283, IGSF11-AS1, ENSG00000272931, XRCC2, GLRA3, PPFIBP2, CORO1C, ENSG00000272692, NMNAT3, GAS5,
CKS1B, TEFM, ALDH1A3-AS1, ENSG00000270889, YEATS2, BFSP1, EIF4E, ZNF844, RPL32P27, AC007405.3, ENSG00000270705, TOR4A, NUDT4, RAD51AP1, HSD17B3-AS1, ENSG00000253582, BIRC7, IGF2-AS, CEP63, SNORD61, CCR7, KLHDC4, TRUB2, ENSG00000225774, SMIM7,
MAP7-AS1, CHCT1, MIR6077, ENSG00000224063, THEM6, SHFL, SLC19A1, ATXN7, NUDT8, ENSG00000253633, HEXA, ENSG00000272752, ATP6V0B, AMBRA1, TDRD6-AS1, ENSG00000273628, CCDC102B, AP2S1, MIR8070, CAAP1, ITFG1, KCNK9, ASTILCS, MLF2, LRSAM1,
EIF1, COX18, PRRT4, DHRS7B, CYGB, SERHL2, HERC3, ENSG00000283635, SNHG4, HIP1, DDX18, MINPP1, GCK, KDM5C, TUBB6, AZI2, DCUN1D4, PLEKHA4, AL157400.5, AGTRAP, PLS3-AS1, PARP1P1, EME1, UCHL5, AC125603.3,
SDF4, IGSF22, AC233992.1, AKT3, AARS2, GDA, PPP6R2, TECPR1, BBS7-DT, CFAP100-DT, CDC42, WDR86, RC3H1-DT, PLXNA2, ENSG00000258790, NOL11, BCL3, EFEMP2, GPS1, TET2, CEP192P1, CCDC88C-DT, PCAT19, TAT-AS1, UQCRFS1-DT,
HNRNPH3, ENSG00000224988, TAF1B, BBS10, GNAI3, ENSG00000268744, PARS2, SFT2D3, MYDGF, FBLN1, AL157904.1, GPR37, PIWIL4-AS1, LOC101927259, ARNT, CEACAM19, HLTF, MIR4669, LOC100310782, SAAL1, ANKRD44, LOC107984851, SLC39A6, TMEM259, ENSG00000215067,
ILF3-DT, MYO7A, CDYL-AS1, HDAC10, SOCS4, MRPS9-AS1, AC106789.1, ZNF394, FFAR1, ENSG00000260430, HMBOX1, TCEAL1, ADA, MKNK1, SREBF1, PIGM, PTGR2, MICOS13, TES, PCMT1, PCGF6, NIBAN3, KDM5A, ENSG00000235994, ADPRM,
PERP, ZSCAN1, NXF1, DEDD, YPEL5, ENSG00000227706, AC068389.2, IMMP2L, NSMCE1-DT, TRIM50, ZNF768, NCSTN, GET3, FGF20, LRRK1, ENSG00000206828, AC063977.6, ENSG00000186184, ATP11C, UBALD2, TATDN3, NHP2, MIR22HG, AC245884.10, GPRASP3,
ANXA4, PAAF1, TSPAN18, HSPD1, MTFR2, ZKSCAN3, LMTK3, CHST6, SETD1B, DNAJB9, MND1, RNU6ATAC, ENSG00000261427, ZNF547, ENSG00000176700, SSBP3, GSDMB, TPK1, PSMG2, DYNC2LI1, OSR2, MIR193B, SACK1D, ENSG00000226330, EDA,
XKR4-AS1, ENSG00000255326, NKX2-1, CCDC169-SOHLH2, GFRA3, RBFA, FTSJ1, IGF2BP1, APBA3, ENSG00000248503, PRKAG2, AL139286.2, PRELID2, PIGB, ENSG00000228274, MITF, ARL5A, FAM107B, AC132872.1, HIP1R, ZNF446, UBXN6, UBP1, TNFSF12, ADCY6,
CCZ1B, DEXI, CAMK2B, NRSN1, FAM13C, ZNF280C, NPHP3-ACAD11, RB1, FDX2, PDE9A, FMC1-LUC7L2, METTL13, APH1B, SLC35H1, SHTN1, SPACA6, SLC2A10, ENSG00000279407, GIGYF2, LRMDA, FASTKD1, RABGAP1L-DT, PNMA8A, REPS1, ARFGEF3,
C12orf56, CRYGN, GVQW3, DHRS4L1, ETAA1, DDX25, HARBI1, RAD51C, GUSB, AP003306.2, RPL14, SPART, CIMIP6, INTS11, UNC5D, STYK1, CD109-AS1, PTAR1, BIRC6, RBM27, SYNJ2BP, ENSG00000279865, ENSG00000248999, CLK1, MRPL20-AS1,
AL020996.1, PXT1, PUS3, CBX3, HOXD1, CKB, ATP6V1D, AL162274.1, ENSG00000267693, AL592295.4, VEGFA, TNFAIP8, THOP1, MEIOSIN, ASAP2, NDUFB6, ZNF518A, CNTNAP2, ENSG00000214132, BICD1, CCNB3, ENSG00000261431, MTMR8, TMEM268, ABHD17C,
VIRMA, ANKRD13B, CD37, BMP2K, ALKAL2, AC117394.2, ZBTB17, CLIC1, NXPH1, AC133550.3, FBXW2, RRN3, ZNF687, ENSG00000272679, PRKAR2A-AS1, AC009487.3, MSH4, ATP5MFP1, MAP9, C1orf122, RAB6A, ECD, DYRK1B, BTF3, HSD52,
ENSG00000266865, DIAPH1, LLPH, FAM241B, PLEKHG4, CLXN, RMDN3, ADD3-AS1, APIP, SBF2, BLTP2, LRFN5, RUVBL2, TIGD2, FRG1HP, CYP27B1, SNAPC4, TNXB, TXNDC5, RDH11, DSN1, STK17B, ABCB6, AC079336.1, AC016737.2,
PCNX2, VTI1A, WASF3, GYPC, PRMT9, ITGB1, GTF3C2-AS2, AC007663.3, HMGB1, CELF4, LINC02139, FAM199X, PARP15, SMCO4, THBS3, STIL, TRIM35, RFX1, TEAD1, CYTH1, PTRH2, AC010973.2, SLC16A3, SEC23IP, MYD88,
RAB5A, PRAME-AS, MIR371A, CEBPZOS, AC104564.3, CDKN1A, TMSB10, AP006287.2, CCKBR, PPP1R18, NSD3, UBA5, FLCN, ENSG00000279306, MAMLD1, AC000403.1, SUPV3L1, TNPO2, WASHC2FP, AC107072.1, AC025262.1, TIMM17B, SMKR1, PTPRF, AC093677.2,
COLEC12, SHH, MCMDC2, AC074212.1, BTNL12P, SKIC8, FBXL15, SCD5, CAV2, AUP1, EXOG, SLC46A3, ENSG00000261332, LOXL2, MDM4, IL17RB, KLHL17, THUMPD3-AS1, CCDC43, ATP5MK, LRRD1, MIR4734, AKIP1, UNC119B, EXOSC2,
LINC01287, SUMO3, ENSG00000245526, BAZ1B, DENND4B, ENSG00000244879, AC010320.3, ZNF496, MYO1F, PIMREG, CAPN10-DT, GRPEL2, STT3A-AS1, ENSG00000225981, CD274, MAP3K7, CST3, RRAS, GFOD1, F12, ENSG00000235617, CLTB, SNORA70, RALGAPB, REV3L,
GDPD3, PRSS51, DHCR7-DT, PDE1B, LOC101928053, TNPO3, DNAH2, EIF5B, ANKRD18B, JRKL, LARP4B-DT, LOC101927572, SAFB, TOPORS, RAB7A, ZNF83, BAHCC1, AC008572.1, PSMD7-DT, MAP2K7, DBNDD1, CCAR2, GRN, SEC14L5, NYNRIN,
MIR3621, ENSG00000227799, AL138831.2, UBE2D1, ARCN1, PIGN, XRRA1, MYL6B, CSMD1, MIR3178, TTC23, MIR4258, FAM3C, ENSG00000256632, GNPDA1, EXOC6, AL158152.2, GFRA1, ENSG00000247699, CHLSN, BRF1, ETV1, TMEM45B, PCED1CP, AF213884.3,
SAXO5, MUC1, ENSG00000260000, AC092143.2, ENSG00000251151, BSCL2, GRIFIN, ENSG00000256982, PSMC3IP, BHLHE40-AS1, WARS1, BSPRY, RNA5SP242, DENND6A, MIR762, CYC1, STK32C, SNX32, ENSG00000283143, LOC124900275, AL110292.1, ENSG00000215146, LRRC1, ARFRP1, HCG20,
UBE2A, ENPP2, TEDC1, CD6, ADD1, ENSG00000221990, RTN2, BMP8B, MIR95, ZDHHC5, AHNAK2, DAGLB, SUGP2, DMRT2, KIAA0586, RNA5SP334, NUDT2, CASK, AC008676.1, FARS2, AC010504.1, SMARCA2, RBBP5, TADA2A, OAZ2,
IFT74-AS1, PRCD, OGFRL1, SLC30A2, TTC41P, PREX1, CIB2, ENSG00000273340, RAB4A, RAB2A, HPCA, TMCO6, UCHL1-DT, ENSG00000233672, SNORD35A, ZBTB2, HMGCL, APRT, GRID1-AS2, AMN1-AS1, SCOC, MT1F, COX5A, MTCO1P3, SKI,
TM4SF1-AS1, MIMS2, DHX33, ATP8B4, TFDP2, CFAP73, AC022509.3, GCFC2, MTRR, EML4, SNORD26, RNF114, PLEKHA8, CKAP4, UBE2V1P4, GABRB3, PTS, LINC00339, METTL1, SLFN13, PNPLA6, LYPLAL1-DT, PLEK2, GALNT18, GCN1,
LHFPL4, AC084211.1, C3orf62, MSN, CD9, AP5M1, IL17RA, ANAPC2, MLLT11, UVSSA, ENSG00000245910, ENSG00000260404, SEL1L2, GOLGB1, GPR27, CCDC117, BBS9, MAPK7, PFKFB3-AS1, AC015849.2, ARHGAP8, FAM27C, DYM, ZIC5, PSCA,
B3GLCT, RO60, FKBP11, PHF19, PMM1, HSD17B1-AS1, HAUS2, TMEM243, LOC101928093, P4HA2, LDOC1, ISG15, POLK, TUT7, MPPE1, SLC25A21, EGFL7, RHBDD1, MAGI2, ZNF628, FAM114A2, BRD3, ENSG00000264834, MRTFA, UBFD1,
NRXN1, AC104662.2, GLUD2, LRRC75B, ZNF692-DT, NIPSNAP3A, TOP1, TFAP2C, MBL1P, PTPRN2, SLC30A9, TAOK2, BHLHE22-AS1, SQLE-DT, PPP1R9A, SHMT2, STX11, CRISPLD1, FMO4, AC027045.2, COX19, STK31, SOCS3-DT, RNA5S17, YJU2B,
BCAS4, CMTR1, ENSG00000219891, TTC12-DT, GNL3L, ZNF790, EDF1, LAMA5, LEMD2, GPS2, TKT, RASAL1, RNF135, KLF2P4, VN1R106P, PTP4A2, APCDD1, UCP2, AC004551.1, PHF13, MFN2, TPGS2, ENSG00000226945, TXNL1, ATOSB,
CARNMT1, DEPTOR, KBTBD8, PRKCB, ENSG00000270385, DLX4, POGLUT2, FAM157D, ENSG00000220804, EDN1, PLEKHN1, ENSG00000225185, GSTA4, ZNF503, BZW1, NRL, GNB1, RBL1, PAQR9, UTP25, RPL21P25, ZNF667-AS1, COX14, GALNS, SNAPC3,
PPRC1, ZFP42, ENSG00000273025, SDHAP4, ZNF585B, CUL4A, NCAM2, RPL19, CC2D1A, FGF5, SLC7A2, RPL37, ENSG00000274922, RABL2B, AP003550.1, ENSG00000213999, COTL1, PPP1R10, RAB30-DT, TRAF6, STK3, ENSG00000283117, HOXD13, LINC01145, ZMYND8,
SLC16A1P1, IWS1, S100Z, SNORD49A, LNCOC1

Factor: E2F6 (E2F transcription factor 6)
